# potassium channel inhibitor activity

Organism: Homo sapiens
Source: Gene Ontology annotations
Aspect: molecular function
Evidence codes: EXP inferred from experiment; IDA direct assay; IEA electronic annotation; ISS sequence or structural similarity; NAS non-traceable author statement

Binds to and stops, prevents, or reduces the activity of a potassium channel.

Genes annotated directly (11):
- NEDD4L (NEDD4 like E3 ubiquitin protein ligase): enables, IDA (has input KCNQ1) PMID:17289006; IDA (has input KCNH2) PMID:21463633; IEA
- WWP2 (WW domain containing E3 ubiquitin protein ligase 2): enables, IDA (has input KCNQ1) PMID:17289006
- ENSA (endosulfine alpha): enables, IDA PMID:9653196
- RASA1 (RAS p21 protein activator 1): enables, NAS PMID:1553544
- KCNK2 (potassium two pore domain channel subfamily K member 2): enables, ISS
- PRKACG (protein kinase cAMP-activated catalytic subunit gamma): enables, EXP PMID:12198249; EXP PMID:12475787; EXP PMID:15569269; EXP PMID:17306374; 1 more
- KCNE4 (potassium voltage-gated channel subfamily E regulatory subunit 4): enables, IDA (has input KCNQ1) PMID:27162025; IDA (has input KCNQ1; has input KCNQ4) PMID:27162025
- PRKACA (protein kinase cAMP-activated catalytic subunit alpha): enables, EXP PMID:12198249; EXP PMID:12475787; EXP PMID:15569269; EXP PMID:17306374; 1 more
- CAV3 (caveolin 3): enables, IEA; ISS PMID:22879586
- PRKACB (protein kinase cAMP-activated catalytic subunit beta): enables, EXP PMID:12198249; EXP PMID:12475787; EXP PMID:15569269; EXP PMID:17306374; 1 more
- NEDD4 (NEDD4 E3 ubiquitin protein ligase): enables, IDA (has input KCNQ1) PMID:17289006; IEA

Further genes annotated to more specific terms (1):
CAV1

Identifier: GO:0019870
Parent terms: is a ion channel inhibitor activity; is a potassium channel regulator activity
Child terms with annotated genes: inward rectifier potassium channel inhibitor activity (1)
